Regulator: Nfil3 (nuclear factor, interleukin 3, regulated)
Species: Mus musculus
Database: RegNetwork

Targets (2):
Nras Per2
